Organism: Homo sapiens
Source: miEAA, miRWalk Pathways mature

microRNAs (128):
hsa-let-7a-5p, hsa-let-7b-5p, hsa-let-7e-5p, hsa-miR-1-3p, hsa-miR-100-5p, hsa-miR-103a-3p, hsa-miR-106b-5p, hsa-miR-10a-5p, hsa-miR-10b-5p, hsa-miR-122-5p, hsa-miR-1229-3p, hsa-miR-124-3p, hsa-miR-125a-5p, hsa-miR-125b-5p, hsa-miR-126-3p, hsa-miR-1262, hsa-miR-128-3p, hsa-miR-1296-5p, hsa-miR-130b-3p, hsa-miR-130b-5p, hsa-miR-135a-5p, hsa-miR-140-3p, hsa-miR-141-3p, hsa-miR-143-3p, hsa-miR-144-3p,
hsa-miR-145-5p, hsa-miR-146a-5p, hsa-miR-146b-5p, hsa-miR-148a-3p, hsa-miR-148b-3p, hsa-miR-149-3p, hsa-miR-149-5p, hsa-miR-151a-3p, hsa-miR-152-3p, hsa-miR-155-5p, hsa-miR-15a-5p, hsa-miR-16-5p, hsa-miR-17-5p, hsa-miR-181a-5p, hsa-miR-181b-5p, hsa-miR-182-5p, hsa-miR-183-5p, hsa-miR-184, hsa-miR-185-5p, hsa-miR-186-5p, hsa-miR-18a-3p, hsa-miR-18a-5p, hsa-miR-191-5p, hsa-miR-192-5p, hsa-miR-193b-3p,
hsa-miR-195-5p, hsa-miR-196a-5p, hsa-miR-197-3p, hsa-miR-199a-3p, hsa-miR-199a-5p, hsa-miR-19a-3p, hsa-miR-19b-3p, hsa-miR-200c-3p, hsa-miR-203a-3p, hsa-miR-20a-5p, hsa-miR-20b-5p, hsa-miR-21-5p, hsa-miR-210-3p, hsa-miR-214-3p, hsa-miR-215-5p, hsa-miR-217-5p, hsa-miR-218-5p, hsa-miR-22-3p, hsa-miR-221-3p, hsa-miR-222-3p, hsa-miR-223-3p, hsa-miR-23a-3p, hsa-miR-23b-3p, hsa-miR-24-3p, hsa-miR-26b-5p,
hsa-miR-27b-3p, hsa-miR-29b-3p, hsa-miR-29c-3p, hsa-miR-302a-3p, hsa-miR-302b-3p, hsa-miR-302c-3p, hsa-miR-302d-3p, hsa-miR-30a-5p, hsa-miR-30c-5p, hsa-miR-30e-3p, hsa-miR-30e-5p, hsa-miR-320a-3p, hsa-miR-324-3p, hsa-miR-324-5p, hsa-miR-330-5p, hsa-miR-331-3p, hsa-miR-335-5p, hsa-miR-337-3p, hsa-miR-33a-5p, hsa-miR-340-5p, hsa-miR-346, hsa-miR-34a-5p, hsa-miR-370-3p, hsa-miR-373-3p, hsa-miR-374b-5p,
hsa-miR-375-3p, hsa-miR-378a-3p, hsa-miR-378a-5p, hsa-miR-421, hsa-miR-423-3p, hsa-miR-425-3p, hsa-miR-451a, hsa-miR-484, hsa-miR-488-3p, hsa-miR-489-3p, hsa-miR-519d-3p, hsa-miR-615-3p, hsa-miR-652-3p, hsa-miR-7-5p, hsa-miR-708-5p, hsa-miR-744-5p, hsa-miR-877-3p, hsa-miR-877-5p, hsa-miR-9-5p, hsa-miR-92a-1-5p, hsa-miR-92a-3p, hsa-miR-93-3p, hsa-miR-93-5p, hsa-miR-935, hsa-miR-96-5p,
hsa-miR-98-5p, hsa-miR-99a-5p, hsa-miR-99b-5p

microRNA set: hsa04920 Adipocytokine signaling pathway
